# Adamts3

Organism: Mus musculus
Source: miEAA, miRTarBase mature

microRNAs (2):
mmu-miR-30e-5p, mmu-miR-9-5p
